Organism: Homo sapiens
Source: miEAA, GO Annotations indirect mature

microRNAs (1):
- hsa-miR-335-5p

microRNA set: melanocortin receptor binding (GO:0031779)
